positive regulation of oligodendrocyte differentiation
Homo sapiens, Harmonizome dataset GO Biological Process Annotations 2025

Any process that activates or increases the frequency, rate or extent of oligodendrocyte differentiation. (Gene Ontology, GO_0048714)

Link: http://amigo.geneontology.org/amigo/term/GO:0048714
Set type: biological process
Association: gene-biological process associations from curated gene annotations
Measurement: association by literature curation

Genes (8):
CXCR4, IL34, MDK, PTN, PTPRZ1, TENM4, TNFRSF1B, ZNF365
